hypertrophic cardiomyopathy 11
Xenopus tropicalis, Alliance of Genome Resources disease annotations

A familial hypertrophic cardiomyopathy that has material basis in heterozygous mutation in the ACTC1 gene on chromosome 15q14.

Identifier: DOID:0110317
Synonyms: cardiomyopathy familial hypertrophic 11; CMH11
Parent terms: is a familial hypertrophic cardiomyopathy
Evidence codes: IEA electronic annotation

Associated genes (3):
- actg1 (actin gamma 1): implicated via orthology, IEA based on Act57B (Dme), Act88F (Dme)
- actc1 (actin, alpha, cardiac muscle 1): implicated via orthology, IEA based on ACTC1 (Hsa)
- actb (actin, beta): implicated via orthology, IEA based on Act57B (Dme), Act88F (Dme)
